Organism: Saccharomyces cerevisiae S288C
Source: Alliance of Genome Resources disease annotations
Evidence codes: IEA electronic annotation

Associated genes (1):
- RAD2 (ssDNA endodeoxyribonuclease RAD2): implicated via orthology, IEA based on ERCC5 (Hsa)

Further genes annotated to more specific terms (128):
AAH1, ABF2, ACT1, AGE2, AHP1, AIM14, ALT1, ALT2, AQY1, ARC15, ARF3, ARG1, ARG4, ARP3, AVT5, BAS1, BNA2, BOR1, BPT1, BUD2, BUD31, CCT2, CDC33, CIT1, CIT2,
CIT3, CPR1, CPR3, CTA1, CTS2, CTT1, CYS4, DAP2, ECM14, ECM38, ELA1, ENO1, ERV1, EST2, FOL2, FRE5, FRE8, GCD10, GDH1, GDH3, GLC3, GLR1, GPI10, GSH1, GTR2,
GTT2, HAM1, HMG1, HMG2, HMX1, HOG1, HSF1, HSP60, HUL4, IKS1, IPL1, IZH1, IZH3, KEX2, MET12, MET13, MUP1, MUP3, MYO1, NOP13, ORM1, ORM2, OST3, OST6, PAH1,
PDE2, PEP4, PHO85, PTP1, PYK2, RAD3, RFC1, RGD2, RLI1, RPL30, RSC8, SCH9, SDH8, SDP1, SEC13, SKO1, SKP1, SMF1, SMF2, SMF3, SNF2, SNU114, SOD1, SOD2, SPE1,
SSA1, SSA2, SSA3, SSA4, SSE1, SSE2, SSO1, SSO2, STE6, STH1, SWI3, TDH1, TDH2, TDH3, TEL1, TEP1, TMA108, UBC8, UBP6, UBX7, VPS1, VPS30, XRN1, YCF1, YGR054W,
YLR001C, YPR003C, ZWF1

Disease: disease by infectious agent
A disease that is the consequence of the presence of pathogenic microbial agents, including pathogenic viruses, pathogenic bacteria, fungi, protozoa, multicellular parasites, and aberrant proteins known as prions.
Identifier: DOID:0050117
Synonyms: communicable disease; communicable diseases; infection; infections; infectious disease; infectious diseases
Parent terms: is a disease
Child terms with annotated genes: parasitic infectious disease (36); Intraabdominal Infections (2); Bacterial Infections and Mycoses (104); viral infectious disease (64)
